Organism: Xenopus tropicalis
Source: Alliance of Genome Resources disease annotations
Evidence codes: IEA electronic annotation

Associated genes (1):
- apoe (apolipoprotein E): implicated via orthology, IEA based on APOE (Hsa)

Disease: Alzheimer's disease 2
An Alzheimer's disease that is characterized by an association of the apolipoprotein E E4 allele.
Identifier: DOID:0110035
Synonyms: AD2; Alzheimer's Disease Type 2; Alzheimer Disease 2; Alzheimer Disease 2, Late-Onset; Alzheimer Disease Associated With Apoe4; Alzheimer disease associated with APOE E4
Parent terms: is a autosomal dominant disease; is a Alzheimer's disease
